# meiotic joint molecule formation

Organism: Xenopus tropicalis
Source: Gene Ontology annotations
Aspect: biological process
Evidence codes: IBA biological aspect of ancestor

The conversion of the paired broken DNA and homologous duplex DNA into a four-stranded branched intermediate, known as a joint molecule, formed during meiotic recombination. These joint molecules contain Holliday junctions on either side of heteroduplex DNA.

Genes annotated directly (1):
- psmc3ip (PSMC3 interacting protein): involved in, IBA

Identifier: GO:0000709
Parent terms: is a meiotic cell cycle process; part of reciprocal meiotic recombination
